Transcription factor: FOXD1 (forkhead box D1)
Species: Homo sapiens
Database: ChEA3 tissue library, ovary
Content: genes co-expressed with the factor in samples of this tissue

Co-expressed genes (300):
LAYN, TNFRSF6B, GPRIN1, GLYATL1P2, UAP1, GNA15, ECSCR, FJX1, PSMD2, FOSL1, TIE1, BATF3, TEAD4, RFTN1, CH17-13I23.3, PNP, WNT5B, SH2B3, C11orf68, PLEK2, RAB3B, G0S2, CDC42EP2, TMEM171, FRMD6,
POP1, ADRB2, HMGA1, VIM, POLR3G, KRTAP2-3, NKX2-8, MYEOV, FOXL1, SMTN, MT2A, CDCA4, CDC20, NOC4L, ADAMTS6, BCAR3, CDH4, TUBA1C, SMURF2, ENTR1, TAX1BP3, S1PR1, WDR5, GAPDH, AMOTL2,
SLC52A2, AP2S1, MARCHF4, CORO1C, MPRIP, CTB-60B18.10, GDAP1, CTB-60B18.15, GNGT2, APCDD1L, BOP1, ANKRD63, BAX, RGS10, CNRIP1, DLC1, CGB8, GPR176, NRIP3, TBC1D2, RP11-466G12.2, KRTAP4-16, PALM2AKAP2, UCHL1, PHF19,
CTB-60B18.6, HMGB3P13, TFPI2, PLK2, AXL, TWIST2, CDC37, RP11-174O3.3, TNFRSF12A, RGS20, CAVIN1, TUBB4B, EMP3, FBXL6, ME3, EXT1, LRRC20, ESM1, GRWD1, MCIDAS, AEN, ARHGAP10, RRS1, WDR77, SGTA,
FXN, ELOVL2, MRPS2, RPRML, SCHIP1, CDV3, MAP4K4, NT5E, FABP5P7, NETO2, GPX1, SSR3, PROSER2, PXN, TNFAIP1, ANXA6, NUDC, CGB3, ATAD3A, FLNC, TAF9, TUBB6, FHL2, REXO2, CRACR2A,
RP11-119H12.4, TTL, CCDC86, TGM2, TOE1, CLMB, NBPF8, IL13RA2, CCDC80, UGCG, STAC, DCUN1D5, SLC35G2, RP11-573D15.1, BAG2, RRP7A, JPT1, NLRP10, PA2G4, TNFRSF10D, SLC20A1, MAPKAP1, ADAMTSL1, KIF2C, UQCRBP2,
FABP5, RRAS2, RGMB, E2F7, GPAT4, PKIA, CTD-2372A4.1, SLC6A15, SLC25A32, PDSS1, AC027612.6, SENP3-EIF4A1, RFLNB, MRPS9, SLC16A1, CCN1, SLC35G1, DNMBP, MGLL, MSANTD3, RASGEF1C, AKR7A2P1, EGFL7, ABI3, RECQL4,
AIMP1P2, TPD52L2, CTC-455F18.3, CDCA7L, PLAU, L3HYPDH, MT1E, SNAPC2, RP11-79P5.3, TK1, PSMC3IP, CLUH, GJC1, KCNJ5-AS1, TONSL, DUXAP4, BARHL2, EEF1D, BAIAP2L2, EHD1, VSTM1, RAB5C, PLAAT1, C8orf88, SLX9,
LAMB3, PPIF, AC008592.3, MICALL1, PEAR1, ANKRD13A, FEZ2, MRTO4, PDLIM7, RHEBL1, IL31RA, SUSD5, SERPINB7, NTSR1, RAB11FIP5, UBE2SP2, CCNE2, RUVBL2, CCNH, SNX18P26, ZMYND19, NTF6G, SNAPC1, COTL1, UTP15,
TMEM109, MYO1C, RPL29P19, TAF5, LMNB2, SEMA7A, ULBP3, MED19, TUBG1, ATP1B3, GLMN, KRT79, PYGL, MB21D2, PARVB, CCDC112, CDCA8, H2AX, MAEA, PERM1, PKN3, RPEP1, SETP2, PLD6, CFL2,
P2RY1, TMEM177, VEPH1, NCS1, CTSLP1, SWI5, PSME3, SLC27A4, NMT1, NRGN, IER5, RTN1, CLIC4, UHRF1, RP11-50D9.4, MRM3, ELOVL1, NFU1P2, PYY2, NTNG1, RP11-216L13.21, SH2D5, MPDU1, TMEM250, NOSIP,
ITGA6, MED22, NCLN, WRAP53, CTD-2194F4.2, RP11-810D13.1, BUB3, ADK, FAM24B, EPHB1, RP11-270F18.2, B4GALT2, LINC02693, IMPDH2, METAP2, UBE2S, RP11-541M12.3, RP11-745A24.1, RP4-800M22.1, PITX1, PPP1R18, TMEM158, EBNA1BP2, MYBL1, CRY1
